Organism: Drosophila melanogaster
Source: FlyBase phenotype annotations (phenotypic class, or the anatomical structure affected)
Further genes annotated only to more specific terms: 1460

Genes whose perturbation gives this phenotype (1):
- ix (intersex): ix<2> PMID:26174668; ix<5> PMID:26174668; ix<1> PMID:26174668

Phenotype: reproductive system
System comprising the internal and external anatomy required for production of gametes and fertilization. It is sexually dimorphic.
Identifier: FBbt:00004857
Parent terms: is a organ system
Child terms with annotated genes: gonad (1413); female reproductive system (1009); male reproductive system (607)
